Organism: Gallus gallus
Source: miEAA, miRBase Seed family mature

microRNAs (1):
gga-miR-1737

microRNA set: AGCACUG
